cell cycle comprising mitosis without cytokinesis (GO:0033301)
Homo sapiens, miEAA, GO Annotations indirect mature

microRNAs (45):
- hsa-let-7a-3p
- hsa-let-7b-3p
- hsa-let-7f-1-3p
- hsa-let-7f-2-3p
- hsa-miR-1185-1-3p
- hsa-miR-1185-2-3p
- hsa-miR-1250-3p
- hsa-miR-1258
- hsa-miR-125a-3p
- hsa-miR-1277-5p
- hsa-miR-1468-3p
- hsa-miR-190a-3p
- hsa-miR-192-5p
- hsa-miR-19a-3p
- hsa-miR-19b-3p
- hsa-miR-2113
- hsa-miR-215-5p
- hsa-miR-223-5p
- hsa-miR-300
- hsa-miR-3152-3p
- hsa-miR-33a-3p
- hsa-miR-381-3p
- hsa-miR-3924
- hsa-miR-4423-3p
- hsa-miR-4475
- hsa-miR-4477b
- hsa-miR-4528
- hsa-miR-4666a-3p
- hsa-miR-4698
- hsa-miR-4789-5p
- hsa-miR-5011-5p
- hsa-miR-511-3p
- hsa-miR-548aj-5p
- hsa-miR-548aw
- hsa-miR-548f-5p
- hsa-miR-548g-5p
- hsa-miR-548x-5p
- hsa-miR-570-3p
- hsa-miR-574-5p
- hsa-miR-6716-5p
- hsa-miR-6844
- hsa-miR-6867-5p
- hsa-miR-6892-5p
- hsa-miR-7856-5p
- hsa-miR-98-3p
